Gene set: PMC4396380 F1
Species: Homo sapiens
Database: Enrichr library PFOCR Pathways 2023
Study: PMC4396380
Set type: genes read from a pathway figure of a published paper
Resource: https://pfocr.wikipathways.org/

Genes (15):
ATF2 IFIH1 IFNAR1 IFNAR2 IRF1 IRF2 IRF3 JAK1 MX1 STAT1 STAT2 TLR3 TLR7 TLR8 TYK2
